# LHX6 (LIM homeobox 6)

Organism: Homo sapiens
Source: ChEA3 tissue library, lymphatic
Content: genes co-expressed with the factor in samples of this tissue

Co-expressed genes (300):
PLAT, ESAM, SULF2, PROCR, MMRN2, MCAM, DKK3, PEAR1, PLXNA2, CD109, PDGFB, ECE1, DOCK6, ENG, CD59, OR2S1P, ARHGEF15, APLN, VIM, NOTCH4, FKBP1A, MARCHF4, KISS1, ARAP3, SH2D5,
CDC42EP2, NT5E, RP11-578F21.10, ANO4, PGF, TGFB1I1, CLIC4, LRRC38, HSPG2, GAL, LRP11, ROBO4, EHD4, PSMD4P1, C11orf91, TNFSF18, PARVA, MMP1, AC009336.19, COL13A1, SSTR1, NES, TRAM2, HSPA12B, VAT1,
KITLG, CCN1, PODXL, PVR, TMEM158, ANKRD63, SASH1, SCARA3, CLEC14A, SLC29A1, EPHA2, STC2, ARHGAP23, NKAPL, PRSS23, SEMA6B, IFNWP19, RCN3, LMNA, ESM1, PLCD3, TUBB6, CCN2, CD151, GPAA1P1,
ANKRD33, TFPI2, MAPK3, SYNPO, SEMA3F, PDLIM7, TXNRD1, MET, POPDC1, KRT8P13, MN1, CYP4F60P, MARVELD1, VAMP3, ADAM15, SNX7, VCL, DIRAS3, RTN4, CAVIN1, RHBDF1, MEIOB, PHLDB2, WLS, GNA11,
JCAD, MYCT1, EGFL7, ADGRF5, PFN3, DNAAF9, KCTD8, RRAS, MICAL2, ADAMTSL1, MYEOV, A3GALT2, PALMD, PMP22, EDN1, SH3BP4, FBLIM1, SGK1, ADGRF5P2, AFAP1, RAB3B, TMEM109, BOK, NID2, C1QTNF4,
TCF15, MYOF, RAMP2, RP11-564P9.1, DYNLT5, IQCJ-SCHIP1, SNX18P5, TPD52L2, PDPN, NUAK1, CCBE1, RP11-989E6.13, TIPE3, LAMA5, PDLIM4, MSRB3, LIMS4, SPOCD1, IFNE, CAV2, ESX1, OAF, MRGPRX3, AMOTL2, ME3,
HS3ST5, MXRA7, DKK1, ACTN1, EPHB2, BCAR1, RGS4, KRT8P18, CTIF, GPX8, SRPX, PXDC1, CAPN2, NQO1, RASIP1, JAM3, AGRN, KLHL35, FHL2, QSOX1, SQSTM1, LRRC8A, ECSCR, RP11-443P15.2, DDAH2,
CHADL, UCHL1, CST2, PIP5K1C, SPNS2, TM4SF1, STX12, ARL2, CTTN, PTX3, CDC42EP5, MATN3, HOXD8, EN2, ARHGEF10, PLCB3, C1GALT1C1L, WFS1, GCLM, SEPTIN10, CABCOCO1, POPDC3, RNH1, ANKRD13B, PCDH1,
MYO1C, PEA15, AQP7P1, GBX2, NFIX, HTR1D, ARHGAP22, SLC66A1LP, RUSC2, ACTN4, PHLDB1, CD93, FADS1, SLCO2A1, FHL3, HEXB, FERMT2, RIN1, XXBAC-BPG32J3.22, MMP28, IRX4, TBC1D2, CD9, AQP1, TIMP2,
DUSP5P1, S100A16, ADAMTS7, FTH1P23, FUCA1P1, THSD4, KRT8P49, FRMD6, BAG2, GPR176, TRIP6, GINM1, HOXD9, PLK2, IFIT3, BST1, FAM171A1, PSAT1P3, PTPRF, POGLUT3, PPM1F, NR2F2, CCDC92B, ZNF185, AL135787.1,
HELZ2, GSTT2B, NBL1, TGM2, GJC2, PPP1R13L, PARD3B, HES2, TMEM43, BRI3, EHD2, HSPB1P1, SLC39A13, NAV2, PPP2CB, SLC7A11, CARD10, PCDHB15, GPR17, TEAD4, ANKRD29, RP11-53M11.5, CRTAP, SLC35E4, TMEM184B,
CENPB, ALDH1A2, OSGIN1, RP1-290F12.3, BCAR3, GPRC5B, ANXA2P1, PPP1R14B, RAB3C, SERPINE1, SOX18, NGF, HYI, REXO2, PFKP, CCIN, GNG11, NHLRC1, C19orf81, ACKR1, PTTG1IP, MTMR11, SH3RF3, FOSL1, ADGRL4
